# USTEKINUMAB

Organism: Homo sapiens
Source: DGIdb

Targets (20):
- ADAM33 (ADAM metallopeptidase domain 33): PharmGKB
- AGBL4 (AGBL carboxypeptidase 4): PharmGKB
- C9orf72 (C9orf72-SMCR8 complex subunit): PharmGKB
- CHUK (component of inhibitor of nuclear factor kappa B kinase complex): PharmGKB
- HLA-C (major histocompatibility complex, class I, C): PharmGKB
- HTR2A (5-hydroxytryptamine receptor 2A): PharmGKB
- IL12A (interleukin 12A): inhibitor; ChEMBL, FDA, PharmGKB, TTD
- IL12B (interleukin 12B): inhibitor; ChEMBL, FDA, PharmGKB, TEND, TdgClinicalTrial
- IL13 (interleukin 13): PharmGKB
- IL17F (interleukin 17F): PharmGKB
- IL1B (interleukin 1 beta): PharmGKB
- IL23A (interleukin 23 subunit alpha): inhibitor; ChEMBL, FDA, PharmGKB, TEND, TdgClinicalTrial
- NFKBIA (NFKB inhibitor alpha): PharmGKB
- PDF (peptide deformylase, mitochondrial): TTD
- SLC22A4 (solute carrier family 22 member 4): PharmGKB
- STAT4 (signal transducer and activator of transcription 4): PharmGKB
- TIRAP (TIR domain containing adaptor protein): PharmGKB
- TLR5 (toll like receptor 5): PharmGKB
- TNFRSF1B (TNF receptor superfamily member 1B): PharmGKB
- ZNF816 (zinc finger protein 816): PharmGKB
